microRNA set: CGGUUCC
Species: Homo sapiens
Database: miEAA, miRBase Seed family mature

microRNAs (1):
hsa-miR-6070
